# NADPH-iron-sulfur [2Fe-2S] protein oxidoreductase activity

Organism: Macaca mulatta
Source: Gene Ontology annotations
Aspect: molecular function
Evidence codes: IEA electronic annotation

Catalysis of the reaction: 2 oxidized [2Fe-2S]-[protein] + NADPH = 2 reduced [2Fe-2S]-[protein] + NADP+ + H+.

Genes annotated directly (1):
- NDOR1 (NADPH dependent diflavin oxidoreductase 1): enables, IEA

Identifier: GO:0160246
Parent terms: is a oxidoreductase activity, acting on iron-sulfur proteins as donors, NAD or NADP as acceptor
